EAF1-AS1
Homo sapiens, Enrichr library lncHUB lncRNA Co-Expression

Set type: genes whose expression correlates most with the named gene across public RNA-seq samples
Resource: https://amp.pharm.mssm.edu/lnchub/

Genes (100):
- SEC24A (SEC24 homolog A, COPII component)
- GAPVD1 (GTPase activating protein and VPS9 domains 1)
- CAPRIN1 (cell cycle associated protein 1)
- TAF1L (TATA-box binding protein associated factor 1 like)
- G3BP2 (G3BP stress granule assembly factor 2)
- WAPL (WAPL cohesin release factor)
- STX17 (syntaxin 17)
- ZFP91-CNTF (ZFP91-CNTF readthrough (NMD candidate))
- PANK3 (pantothenate kinase 3)
- MISFA (mitochondrial sheath formation associated)
- UBR3 (ubiquitin protein ligase E3 component n-recognin 3)
- CCNT1 (cyclin T1)
- SEC24B (SEC24 homolog B, COPII component)
- MFAP3 (microfibril associated protein 3)
- VHL (von Hippel-Lindau tumor suppressor)
- UEVLD (UEV and lactate/malate dehyrogenase domains)
- ZFP91 (ZFP91 zinc finger protein, atypical E3 ubiquitin ligase)
- INTS2 (integrator complex subunit 2)
- GSTCD (glutathione S-transferase C-terminal domain containing)
- PBRM1 (polybromo 1)
- KLHL28 (kelch like family member 28)
- PRDM10 (PR/SET domain 10)
- PDCD6IP (programmed cell death 6 interacting protein)
- AP1G1 (adaptor related protein complex 1 subunit gamma 1)
- MSH3 (mutS homolog 3)
- CHM (CHM Rab escort protein)
- TRAPPC10 (trafficking protein particle complex subunit 10)
- ERCC6L2 (ERCC excision repair 6 like 2)
- TAOK1 (TAO kinase 1)
- GMCL2 (germ cell-less 2, spermatogenesis associated)
- CAPN7 (calpain 7)
- USP8 (ubiquitin specific peptidase 8)
- KIAA0586 (KIAA0586)
- DPP8 (dipeptidyl peptidase 8)
- DENND4C (DENN domain containing 4C)
- USP38 (ubiquitin specific peptidase 38)
- ASXL2 (ASXL transcriptional regulator 2)
- SPOPL (speckle type BTB/POZ protein like)
- PRKAR2A (protein kinase cAMP-dependent type II regulatory subunit alpha)
- ZNF654 (zinc finger protein 654)
- THUMPD3 (THUMP domain 3 tRNA guanosine methyltransferase)
- ANKRD17 (ankyrin repeat domain 17)
- FOXO3B (forkhead box O3B)
- EAF1 (ELL associated factor 1)
- RBM27 (RNA binding motif protein 27)
- NEK4 (NIMA related kinase 4)
- SDE2 (spliceosome associated SDE2)
- METTL6 (methyltransferase 6, tRNA N3-cytidine)
- UBQLN1 (ubiquilin 1)
- CSNK2A3 (casein kinase 2 alpha 3)
- TRAPPC11 (trafficking protein particle complex subunit 11)
- NAA35 (N-alpha-acetyltransferase 35, NatC auxiliary subunit)
- APPL1 (adaptor protein, phosphotyrosine interacting with PH domain and leucine zipper 1)
- FKTN (fukutin)
- FNIP1 (folliculin interacting protein 1)
- UBR1 (ubiquitin protein ligase E3 component n-recognin 1)
- DDI2 (DDI proteasomal shuttling factor 2)
- DNAJC24 (DnaJ heat shock protein family (Hsp40) member C24)
- ZSCAN29 (zinc finger and SCAN domain containing 29)
- RAPGEF6 (Rap guanine nucleotide exchange factor 6)
- DCAF1 (DDB1 and CUL4 associated factor 1)
- ZFR (zinc finger RNA binding protein)
- ZBTB6 (zinc finger and BTB domain containing 6)
- ARFGEF2 (ARF guanine nucleotide exchange factor 2)
- TSNAX-DISC1 (TSNAX-DISC1 readthrough (NMD candidate))
- ZBTB11 (zinc finger and BTB domain containing 11)
- IBTK (inhibitor of Bruton tyrosine kinase)
- PDE12 (phosphodiesterase 12)
- LTN1 (listerin E3 ubiquitin protein ligase 1)
- EIF4G2 (eukaryotic translation initiation factor 4 gamma 2)
- BLTP3B (bridge-like lipid transfer protein family member 3B)
- ALG11 (ALG11 alpha-1,2-mannosyltransferase)
- TMF1 (TATA element modulatory factor 1)
- IREB2 (iron responsive element binding protein 2)
- RLIM (ring finger protein, LIM domain interacting)
- SEC23IP (SEC23 interacting protein)
- HSPA8 (heat shock protein family A (Hsp70) member 8)
- GOLGA4 (golgin A4)
- SON (SON DNA and RNA binding protein)
- SKIC3 (SKI3 subunit of superkiller complex)
- BLTP3A (bridge-like lipid transfer protein family member 3A)
- RC3H2 (ring finger and CCCH-type domains 2)
- AFF4 (ALF transcription elongation factor 4)
- TRAPPC8 (trafficking protein particle complex subunit 8)
- ASB14 (ankyrin repeat and SOCS box containing 14)
- TRIP12 (thyroid hormone receptor interactor 12)
- RBM12 (RNA binding motif protein 12)
- SETD2 (SET domain containing 2, histone lysine methyltransferase)
- UTP14C (UTP14C small subunit processome component)
- KIF2A (kinesin family member 2A)
- LMBRD2 (LMBR1 domain containing 2)
- PDPK1 (3-phosphoinositide dependent protein kinase 1)
- ZXDA (zinc finger X-linked duplicated A)
- CHUK (component of inhibitor of nuclear factor kappa B kinase complex)
- PP2D1 (protein phosphatase 2C like domain containing 1)
- ZNF619 (zinc finger protein 619)
- SPTY2D1 (SPT2 chromatin protein domain containing 1)
- ERCC4 (ERCC excision repair 4, endonuclease catalytic subunit)
- TNPO1 (transportin 1)
- RNF111 (ring finger protein 111)
